# PD170518

Organism: Homo sapiens
Source: Probes & Drugs

Targets (11):
- KLK14 (kallikrein related peptidase 14): cellular pActivity 6.1
- KLK6 (kallikrein related peptidase 6): inhibitor; covalent
- F2 (coagulation factor II, thrombin): cellular pActivity 5.6
- NGFG: cellular pActivity 4.5
- F10 (coagulation factor X): cellular pActivity 5.1
- PLAU (plasminogen activator, urokinase): cellular pActivity 4.3
- KLK5 (kallikrein related peptidase 5): covalent; biochemical pActivity 8.3; cellular pActivity 8.3
- ELANE (elastase, neutrophil expressed): biochemical pActivity 5.3
- ST14 (ST14 transmembrane serine protease matriptase): biochemical pActivity 5.2
- KLKB1 (kallikrein B1): cellular pActivity 7.0
- KLK8 (kallikrein related peptidase 8): cellular pActivity 6.4
